Other
Homo sapiens, Human Protein Atlas

Genes (167):
NOTCH2NLB, CALR3, C6orf120, MRPL32, PAMR1, PRF1, NELL1, PIGT, GAS6, MTCL2, CFAP65, IFI27L2, FBLN1, SOST, FCRLA, PMEL, ARB2A, SOFU1, NDNF, CASQ1, GYPB, CLPS, HILPDA, LRRC17, ANXA2,
IFI27L1, LRRC32, LGALS7B, TUB, EDN2, CASQ2, NICOL1, FGFBP1, CYB5D2, LECT2, IGFBP2, CRYAB, LCN6, FGFBP3, COL5A1, PRSS54, USH2A, DNAJB9, FGFBP2, TULP1, IGFBP1, SFTPA2, ODAM, RGL4, ZBED3,
TMEM119, TCTN3, SEL1L, RSPO1, HMCN1, STATH, CSN1S1, DMP1, C9orf72, PKD1, PRELP, NUCB1, SYCN, SPACA7, PSAPL1, COLQ, BSPH1, CALR, LGALS1, CREG1, ERP27, IGFBP6, LY6E, VIT, SFTPA1,
GKN1, DSPP, EDN3, OVGP1, LGALS7, EDN1, PRXL2A, MYRFL, GSN, AHSG, IGFBP3, ERP44, IGFBP5, VSTM2A, FSTL1, SPRN, RIC3, NELL2, LTBP3, NTS, LGI3, SOSTDC1, LTBP2, LTBP4, DNAJB11,
PCOLCE2, LALBA, ELSPBP1, KERA, TUFT1, GLIPR1L1, NYX, COCH, NTN1, HPR, LTBP1, TECTA, RARRES2, NDP, TSPEAR, TTC17, MESD, CIAO2A, GRP, ZP1, AMELX, BRINP1, KRTDAP, PIP, LYZL4,
CSN3, ENAM, BRINP3, SFTPB, OTOA, HYOU1, KREMEN2, KANSL2, IGFBP4, SERPINH1, HMCN2, HSP90AB1, SFTPC, ASPN, EDEM2, PMEPA1, CSN2, AMBN, AGT, ERLIN2, ADAMTSL4, NOTCH2NLC, RSPO4, FAM20A, NUCB2,
PRCD, TAC4, RSPO3, ELP5, MRPL55, PRSS35, SRGN, MEPE, PSAP, HSPB6, EYS, PHB1, PRSS37, AMELY, BRINP2, TMEM95, MZB1
